# positive regulation of neutrophil chemotaxis

Organism: Homo sapiens
Source: Gene Ontology annotations
Aspect: biological process
Evidence codes: IDA direct assay; IEA electronic annotation; IMP mutant phenotype; ISS sequence or structural similarity; TAS traceable author statement

Any process that increases the frequency, rate, or extent of neutrophil chemotaxis. Neutrophil chemotaxis is the directed movement of a neutrophil cell, the most numerous polymorphonuclear leukocyte found in the blood, in response to an external stimulus, usually an infection or wounding.

Genes annotated directly (13):
- THBS4 (thrombospondin 4): involved in, IDA PMID:16099885
- CCR7 (C-C motif chemokine receptor 7): involved in, IDA PMID:21051556; IEA
- DNM1L (dynamin 1L): involved in, IMP PMID:28388446
- RAC2 (Rac family small GTPase 2): involved in, IMP PMID:19625648; IEA
- RAC1 (Rac family small GTPase 1): involved in, IMP PMID:19625648; IEA
- DAPK2 (death associated protein kinase 2): involved in, IMP PMID:24163421
- CCL21 (C-C motif chemokine ligand 21): involved in, IDA PMID:21051556
- MOSPD2 (motile sperm domain containing 2): involved in, IDA PMID:28137892
- PERP (p53 apoptosis effector related to PMP22): involved in, IMP PMID:25486861
- CXCL8 (C-X-C motif chemokine ligand 8): involved in, TAS PMID:1699135
- MCU (mitochondrial calcium uniporter): involved in, IMP PMID:28388446
- CCL19 (C-C motif chemokine ligand 19): involved in, IDA PMID:21051556
- C1QBP (complement C1q binding protein): involved in, IDA PMID:9461517

Genes annotated directly: involved in, ISS (4):
- MYO1F (myosin IF)
- RIPOR2 (RHO family interacting cell polarization regulator 2)
- TIRAP (TIR domain containing adaptor protein)
- XCL1 (X-C motif chemokine ligand 1)

Genes annotated directly: involved in, ISS; IEA (4):
CAMK1D CD74 MDK NCKAP1L

Genes annotated directly: involved in, IEA (4):
C5AR1 IL23A C3AR1 EDN1

Identifier: GO:0090023
Parent terms: is a positive regulation of granulocyte chemotaxis; is a regulation of neutrophil chemotaxis; is a positive regulation of neutrophil migration
Regulates: positively regulates neutrophil chemotaxis
